Matrix Metalloproteinases Mus musculus WP441
Mus musculus, Enrichr library WikiPathways 2016

Set type: genes taking part in a curated pathway
Resource: http://www.wikipathways.org/index.php/Download_Pathways

Genes (28):
Bsg, Mmp10, Mmp11, Mmp12, Mmp13, Mmp14, Mmp15, Mmp16, Mmp17, Mmp19, Mmp2, Mmp21, MMP23B, Mmp24, Mmp20, Mmp25, Mmp27, Mmp28, Mmp3, Mmp7, Mmp8, Mmp9, Tcf20, Timp1, Timp2, Timp3,
Timp4, Tnf
